IGKV2D-40 (Homo sapiens): relations recorded in curated interaction databases

IGKV2D-40 interacts with ALB (IntAct) [PMID 15174051]; APOA1 (IntAct) [PMID 15174051]; BTRC (BioGRID) [PMID 36199071]; DDX3X (BioGRID) [PMID 34445801]; FZR1 (BioGRID) [PMID 33306668]; IGHA1 (IntAct) [PMID 15174051]; IGHM (IntAct) [PMID 15174051]; LARP7 (BioGRID) [PMID 29845934]; MEPCE (BioGRID) [PMID 29845934]; PHGDH (BioGRID) [PMID 36147463]; RNF208 (BioGRID) [PMID 31862882]; RRP1B (IntAct) [PMID 19710015]; TF (IntAct) [PMID 15174051]; VIRMA (BioGRID) [PMID 29507755].